Disease: chronic myeloid leukemia
Species: Rattus norvegicus
Database: Rat Genome Database disease ontology annotations
Description: A myeloid leukemia that is characterized by over production of white blood cells.
Identifier: DOID:8552
Synonyms: chronic granulocytic leukaemia; chronic granulocytic leukemia; chronic granulocytic leukemias; chronic myelocytic leukemia; chronic myelocytic leukemias; chronic myelogenous leukaemia
Parent terms: is a myeloid neoplasm; is a myeloid leukemia
Child terms with annotated genes: familial chronic myelocytic leukemia-like syndrome (1); chronic myelogenous leukemia, BCR-ABL1 positive (19); Myeloid Leukemia, Accelerated Phase (2); Blast Crisis (6); Myeloid Leukemia, Chronic-Phase (6)
Evidence codes: IMP mutant phenotype; ISO sequence orthology; ISS sequence or structural similarity; TAS traceable author statement

Genes annotated directly (59):
- Npm1 (nucleophosmin 1): ISO PMID:15659732
- Hes1 (hes family bHLH transcription factor 1): IMP PMID:19861684
- Mthfr (methylenetetrahydrofolate reductase): ISO PMID:17156840
- Cdkn1b (cyclin-dependent kinase inhibitor 1B): ISO PMID:20200561
- Cdkn2a (cyclin-dependent kinase inhibitor 2A): treatment, ISO PMID:16533530
- Smad4 (SMAD family member 4): ISO PMID:29951173
- Abcb1a (ATP binding cassette subfamily B member 1A): susceptibility, ISO PMID:26250462 | treatment, ISO PMID:24581936
- Abl2 (ABL proto-oncogene 2, non-receptor tyrosine kinase): TAS PMID:7773298
- Il10 (interleukin 10): treatment, ISO PMID:20305143
- Abl1 (ABL proto-oncogene 1, non-receptor tyrosine kinase): ISO from OMIM; ISO PMID:12067277; ISO from ClinVar PMID:20841568; 1 more | susceptibility, ISO PMID:3021820 | treatment, ISO PMID:21481795; ISO PMID:23289634
- Cd40 (CD40 molecule): ISO PMID:16527350
- Cdkn2a_v2: treatment, ISO PMID:16533530
- Abcg2 (ATP binding cassette subfamily G member 2): susceptibility, ISO PMID:26250462 | treatment, ISO PMID:24123600; ISO PMID:24581936
- Akt1 (AKT serine/threonine kinase 1): ISO PMID:17900686
- Xrcc1 (X-ray repair cross complementing 1): susceptibility, ISO PMID:26250462
- Il1b (interleukin 1 beta): severity, ISO PMID:7949186
- Fcgr2a (Fc gamma receptor 2A): ISO PMID:8632671
- Crkl (CRK like proto-oncogene, adaptor protein): ISO PMID:17900686
- E2f1 (E2F transcription factor 1): ISO PMID:26460262
- Ercc2 (ERCC excision repair 2, TFIIH core complex helicase subunit): ISO PMID:24955348; ISO PMID:25311495
- Dnmt1 (DNA methyltransferase 1): disease progression, ISO PMID:11222358
- Fas (Fas cell surface death receptor): susceptibility, ISO PMID:26563376
- Dnmt3b (DNA methyltransferase 3 beta): disease progression, ISO PMID:11222358
- Faslg (Fas ligand): susceptibility, ISO PMID:26563376
- Usp15 (ubiquitin specific peptidase 15): ISO PMID:31952546
- Cyp1a1 (cytochrome P450, family 1, subfamily a, polypeptide 1): treatment, ISO PMID:26464823
- Ikzf1 (IKAROS family zinc finger 1): ISO from ClinVar
- Bcl2l1 (Bcl2-like 1): ISO PMID:20728382
- Gab2 (GRB2-associated binding protein 2): disease progression, ISO PMID:22858987
- Tert (telomerase reverse transcriptase): ISO PMID:15068898
- RT1-Bb (RT1 class II, locus Bb): ISO PMID:17893434
- Ezh2 (enhancer of zeste 2 polycomb repressive complex 2 subunit): ISO PMID:27070757
- Abcc2 (ATP binding cassette subfamily C member 2): treatment, ISO PMID:25060527
- Dnmt3a (DNA methyltransferase 3 alpha): disease progression, ISO PMID:11222358
- Mir150 (microRNA 150): ISO PMID:21501493
- Agt (angiotensinogen): ISO PMID:19761684
- Tp53 (tumor protein p53): ISO from ClinVar PMID:12826609
- Tgfb1 (transforming growth factor, beta 1): ISO PMID:29951173
- RT1-Ba (RT1 class II, locus Ba): ISO PMID:17893434 | onset, ISO PMID:17387388
- Cyp3a9 (cytochrome P450, family 3, subfamily a, polypeptide 9): susceptibility, ISO PMID:21039054 | treatment, ISO PMID:19584153
- Asxl1 (ASXL transcriptional regulator 1): ISO from ClinVar PMID:36068610
- Fgfr3 (fibroblast growth factor receptor 3): ISO PMID:14562121
- Pecam1 (platelet and endothelial cell adhesion molecule 1): ISO PMID:16521495
- Stat5a (signal transducer and activator of transcription 5A): ISO PMID:31952546 | disease progression, ISO PMID:16522816 | treatment, ISO PMID:31952546
- Cd36 (CD36 molecule): ISO PMID:8555064
- Nqo1 (NAD(P)H quinone dehydrogenase 1): ISO PMID:16235982
- Ace (angiotensin I converting enzyme): ISO PMID:19761684
- Srsf1 (serine and arginine rich splicing factor 1): ISO PMID:23228155
- Mdm2 (MDM2 proto-oncogene): onset, ISO PMID:23818300
- Cdkn2a_v1: treatment, ISO PMID:16533530
- Hmox1 (heme oxygenase 1): ISO PMID:22139798
- Vegfa (vascular endothelial growth factor A): susceptibility, ISO PMID:19141860
- Bcr (BCR activator of RhoGEF and GTPase): ISO from OMIM; ISO PMID:12067277; ISO PMID:1362728; 1 more | disease progression, ISO PMID:2683759; ISO PMID:7683349 | susceptibility, ISO PMID:3101769 | treatment, ISO PMID:12613514
- Chek2 (checkpoint kinase 2): ISO from ClinVar PMID:10617473
- Casp6 (caspase 6): treatment, ISO PMID:31952546
- Kras (KRAS proto-oncogene, GTPase): ISO from ClinVar PMID:11668624
- Mlf1 (myeloid leukemia factor 1): ISO PMID:15659732
- Pramex1 (PRAME like, X-linked 1): ISO PMID:20838376
- Il1rn (interleukin 1 receptor antagonist): severity, ISO PMID:7949186

Genes annotated directly: ISS from MouseDO (4):
Ncstn, Sipa1, Sh2b3, Chordc1

Shown not to apply (1):
- Gpx1 (glutathione peroxidase 1): no association, ISO PMID:25436036

Further genes annotated to more specific terms (23):
- Aicda (activation-induced cytidine deaminase)
- Alox5 (arachidonate 5-lipoxygenase)
- Birc5 (baculoviral IAP repeat-containing 5)
- Bmal1 (basic helix-loop-helix ARNT like 1)
- Bmi1 (BMI1 proto-oncogene, polycomb ring finger)
- Ca9 (carbonic anhydrase 9)
- Cry1 (cryptochrome circadian regulator 1)
- Cry2 (cryptochrome circadian regulator 2)
- Ercc1 (ERCC excision repair 1, endonuclease non-catalytic subunit)
- Esr2 (estrogen receptor 2)
- Gfi1 (growth factor independent 1 transcriptional repressor)
- Gfi1b (growth factor independent 1B transcriptional repressor)
- Gstp1 (glutathione S-transferase pi 1)
- Hmmr (hyaluronan-mediated motility receptor)
- Hspa5 (heat shock protein family A (Hsp70) member 5)
- Irf8 (interferon regulatory factor 8)
- Mapk14 (mitogen activated protein kinase 14)
- Per1 (period circadian regulator 1)
- Per2 (period circadian regulator 2)
- Per3 (period circadian regulator 3)
- Prtn3 (proteinase 3)
- Tcn2 (transcobalamin 2)
- Wt1 (WT1 transcription factor)
